microRNA set: mir-702
Organism: Rattus norvegicus
Source: miEAA, miRBase Family precursor

microRNAs (1):
rno-mir-702
